TG(20:4(5Z,8Z,11Z,14Z)/18:3(6Z,9Z,12Z)/20:4(8Z,11Z,14Z,17Z))
Homo sapiens, Harmonizome dataset HMDB Metabolites of Enzymes

Link: http://www.hmdb.ca/metabolites/HMDB54194
Set type: metabolite
Association: protein-metabolite associations by manual literature curation
Measurement: association by literature curation

Genes (34):
APOA1 APOA4 APOA5 APOB APOC3 APOE CD36 CEL CES1 CETP CPT1A CPT1B CPT2 DGAT1 DGAT2 LIPA LIPC LIPE LIPF LIPG LPL MGLL MOGAT1 MOGAT2 MOGAT3
MTTP P4HB PLB1 PNLIP PNLIPRP1 PNLIPRP2 PNPLA3 PNPLA4 SLC27A1
